16542501-Table2
Homo sapiens, Harmonizome dataset GeneSigDB Published Gene Signatures

Study: PMID:16542501
Link: http://genesigdb.org/genesigdb/signaturedetail.jsp?signatureId=16542501-Table2
Set type: PubMedID
Association: gene-PubMedID associations by PubMedID of publication reporting gene signature
Measurement: association by data aggregation

Genes (29):
- ABCA2 (ATP binding cassette subfamily A member 2)
- ABL1 (ABL proto-oncogene 1, non-receptor tyrosine kinase)
- BCL2 (BCL2 apoptosis regulator)
- CASP1 (caspase 1)
- CES2 (carboxylesterase 2)
- CHEK1 (checkpoint kinase 1)
- CHEK2 (checkpoint kinase 2)
- COL4A2 (collagen type IV alpha 2 chain)
- COL6A1 (collagen type VI alpha 1 chain)
- COL6A2 (collagen type VI alpha 2 chain)
- E2F4 (E2F transcription factor 4)
- FOS (Fos proto-oncogene, AP-1 transcription factor subunit)
- ITGB6 (integrin subunit beta 6)
- JUN (Jun proto-oncogene, AP-1 transcription factor subunit)
- LAMB1 (laminin subunit beta 1)
- MAD2L1 (mitotic arrest deficient 2 like 1)
- MMP11 (matrix metallopeptidase 11)
- PEA15 (proliferation and apoptosis adaptor protein 15)
- RAD51 (RAD51 recombinase)
- RAD52 (RAD52 DNA repair protein)
- RECQL4 (RecQ like helicase 4)
- RERG (RAS like estrogen regulated growth inhibitor)
- RRAGD (Ras related GTP binding D)
- SERPINF1 (serpin family F member 1)
- TGFB1 (transforming growth factor beta 1)
- TGFBI (transforming growth factor beta induced)
- TOP1 (DNA topoisomerase I)
- TOP2B (DNA topoisomerase II beta)
- TP53 (tumor protein p53)
